Disease: primary pigmented nodular adrenocortical disease
Species: Mus musculus
Database: Rat Genome Database disease ontology annotations
Description: An adrenal cortex disease characterized by small to normal sized adrenal glands containing multiple small cortical pigmented nodules.
Identifier: DOID:0060280
Synonyms: PPNAD
Parent terms: is a adrenal cortex disease
Child terms with annotated genes: primary pigmented nodular adrenocortical disease 1 (2); primary pigmented nodular adrenocortical disease 2 (1); primary pigmented nodular adrenocortical disease 3 (1); primary pigmented nodular adrenocortical disease 4 (1)
Evidence codes: IAGP association of genotype and phenotype

Genes annotated directly (1):
- Prkar1a (protein kinase, cAMP dependent regulatory, type I, alpha): IAGP from MouseDO

Further genes annotated to more specific terms (4):
- Prkaca (protein kinase, cAMP dependent, catalytic, alpha)
- Gnas (GNAS complex locus)
- Pde8b (phosphodiesterase 8B)
- Pde11a (phosphodiesterase 11A)
